microRNA set: GO0017015 regulation of transforming growth factor beta receptor signaling pathway
Species: Homo sapiens
Database: miEAA, miRWalk GO mature

microRNAs (60):
hsa-miR-20a-5p hsa-miR-130a-3p hsa-miR-26b-5p hsa-miR-429 hsa-miR-146a-5p hsa-miR-25-3p hsa-miR-335-5p hsa-miR-19b-3p hsa-miR-17-5p hsa-miR-128-3p hsa-miR-484 hsa-miR-542-5p hsa-miR-26a-5p hsa-miR-633 hsa-miR-19a-3p hsa-miR-339-5p hsa-miR-652-3p hsa-miR-200c-3p hsa-miR-103a-3p hsa-miR-21-5p hsa-miR-92a-3p hsa-miR-216a-5p hsa-miR-186-5p hsa-miR-454-3p hsa-miR-199a-5p
hsa-miR-217-5p hsa-miR-200a-3p hsa-miR-122-5p hsa-miR-18a-5p hsa-miR-744-5p hsa-miR-605-5p hsa-miR-155-5p hsa-miR-193b-3p hsa-miR-224-5p hsa-miR-130b-3p hsa-miR-150-5p hsa-miR-296-3p hsa-miR-301a-3p hsa-miR-93-5p hsa-miR-200b-3p hsa-miR-205-5p hsa-miR-29b-3p hsa-miR-215-5p hsa-miR-98-5p hsa-miR-93-3p hsa-miR-192-5p hsa-miR-182-5p hsa-miR-16-5p hsa-let-7a-3p hsa-miR-101-3p
hsa-miR-141-3p hsa-miR-425-3p hsa-let-7b-5p hsa-miR-760 hsa-miR-483-3p hsa-miR-148b-3p hsa-miR-100-5p hsa-miR-15b-5p hsa-miR-324-5p hsa-miR-24-3p
